Phenotype: Macular hemorrhage
Species: Homo sapiens
Database: Human Phenotype Ontology gene annotations
Description: Bleeding occurring within the macula lutea of the retina.
Identifier: HP:0025574
Synonyms: Macular haemorrhage
Parent terms: is a Retinal hemorrhage; is a Abnormal macular morphology

Genes with this phenotype in their diseases (7):
- APOE (apolipoprotein E): age related macular degeneration 1 (OMIM:603075, occasional)
- CFH (complement factor H): Autosomal dominant drusen (ORPHA:75376, occasional)
- CFHR1 (complement factor H related 1): age related macular degeneration 1 (OMIM:603075, occasional)
- CFHR3 (complement factor H related 3): age related macular degeneration 1 (OMIM:603075, occasional)
- CFI (complement factor I): Autosomal dominant drusen (ORPHA:75376, occasional)
- EFEMP1 (EGF-like fibulin extracellular matrix protein 1): Autosomal dominant drusen (ORPHA:75376, occasional)
- HMCN1 (hemicentin 1): age related macular degeneration 1 (OMIM:603075, occasional)
